Organism: Macaca mulatta
Source: Gene Ontology annotations
Aspect: molecular function
Evidence codes: IBA biological aspect of ancestor; IEA electronic annotation

Genes annotated directly (2):
- GRM7: enables, IBA; IEA
- GRM8: enables, IBA

GO term: group III metabotropic glutamate receptor activity
A G protein-coupled receptor that is activated by L-AP-4 and inhibits adenylate cyclase activity.
Identifier: GO:0001642
Parent terms: is a adenylate cyclase inhibiting G protein-coupled glutamate receptor activity
